microRNA set: CAPZA2
Species: Homo sapiens
Database: miEAA, miRTarBase mature

microRNAs (108):
- hsa-miR-208a-5p
- hsa-miR-937-5p
- hsa-miR-6720-3p
- hsa-miR-208b-5p
- hsa-miR-520h
- hsa-miR-323a-5p
- hsa-miR-7151-5p
- hsa-miR-411-3p
- hsa-miR-325
- hsa-miR-302d-3p
- hsa-miR-6884-3p
- hsa-miR-302a-3p
- hsa-miR-1185-1-3p
- hsa-miR-6727-3p
- hsa-miR-5683
- hsa-miR-4793-5p
- hsa-miR-4279
- hsa-miR-4495
- hsa-miR-6807-5p
- hsa-miR-103a-3p
- hsa-miR-302c-3p
- hsa-miR-16-5p
- hsa-miR-1293
- hsa-miR-4438
- hsa-miR-4284
- hsa-miR-4269
- hsa-miR-5582-5p
- hsa-miR-4524a-5p
- hsa-miR-576-5p
- hsa-miR-520c-3p
- hsa-miR-512-3p
- hsa-miR-1976
- hsa-miR-3199
- hsa-miR-1307-3p
- hsa-miR-497-5p
- hsa-miR-135a-5p
- hsa-miR-150-5p
- hsa-miR-8076
- hsa-miR-186-3p
- hsa-miR-576-3p
- hsa-miR-106b-5p
- hsa-miR-8052
- hsa-miR-6504-3p
- hsa-miR-6778-3p
- hsa-miR-4772-3p
- hsa-miR-520a-3p
- hsa-miR-627-3p
- hsa-miR-6838-5p
- hsa-miR-373-3p
- hsa-miR-302b-3p
- hsa-miR-379-3p
- hsa-miR-7977
- hsa-miR-520b-3p
- hsa-miR-365b-5p
- hsa-miR-1292-3p
- hsa-miR-1234-3p
- hsa-miR-498-5p
- hsa-miR-32-3p
- hsa-miR-503-5p
- hsa-miR-4731-5p
- hsa-miR-6506-5p
- hsa-miR-6715b-5p
- hsa-miR-6741-3p
- hsa-miR-6747-3p
- hsa-miR-195-5p
- hsa-miR-646
- hsa-miR-424-5p
- hsa-miR-5089-5p
- hsa-miR-4735-5p
- hsa-miR-520d-3p
- hsa-miR-605-5p
- hsa-miR-1304-3p
- hsa-miR-519d-3p
- hsa-miR-4722-3p
- hsa-miR-6890-3p
- hsa-miR-6843-3p
- hsa-miR-4740-3p
- hsa-miR-136-5p
- hsa-miR-3152-3p
- hsa-miR-526b-3p
- hsa-miR-520g-3p
- hsa-miR-302e
- hsa-miR-520e-3p
- hsa-miR-7107-5p
- hsa-miR-20b-5p
- hsa-miR-15b-5p
- hsa-miR-107
- hsa-miR-1185-2-3p
- hsa-miR-93-5p
- hsa-miR-6848-3p
- hsa-miR-15a-5p
- hsa-miR-135b-5p
- hsa-miR-17-5p
- hsa-miR-365a-5p
- hsa-miR-619-5p
- hsa-miR-4483
- hsa-miR-372-3p
- hsa-miR-374b-3p
- hsa-miR-5589-5p
- hsa-miR-20a-5p
- hsa-miR-889-5p
- hsa-miR-106a-5p
- hsa-miR-6823-5p
- hsa-miR-4263
- hsa-miR-380-3p
- hsa-miR-4638-5p
- hsa-miR-7151-3p
- hsa-miR-4524b-5p
